Organism: Homo sapiens
Source: Enrichr library DSigDB
Set type: genes related to a drug: targets, kinase assay hits, perturbation signatures and literature links
Resource: http://tanlab.ucdenver.edu/DSigDB/DSigDBv1.0/

Genes (12):
- AHR (aryl hydrocarbon receptor)
- AR (androgen receptor)
- CYP19A1 (cytochrome P450 family 19 subfamily A member 1)
- CYP1A1 (cytochrome P450 family 1 subfamily A member 1)
- CYP3A4 (cytochrome P450 family 3 subfamily A member 4)
- CYP51A1 (cytochrome P450 family 51 subfamily A member 1)
- ESR1 (estrogen receptor 1)
- HSPB1 (heat shock protein family B (small) member 1)
- NR1H4 (nuclear receptor subfamily 1 group H member 4)
- NR1I2 (nuclear receptor subfamily 1 group I member 2)
- RARA (retinoic acid receptor alpha)
- RARG (retinoic acid receptor gamma)

Gene list: Enilconazole CTD 00000896
